Harmol
Homo sapiens, DSigDB

Evidence: PubChem bioassay activity

Targets (13):
- AHR (aryl hydrocarbon receptor)
- CYP1A2 (cytochrome P450 family 1 subfamily A member 2)
- CYP2D6 (cytochrome P450 family 2 subfamily D member 6 (gene/pseudogene)): Potency 15.8489 uM
- EHMT2 (euchromatic histone lysine methyltransferase 2): Potency 50.1187 uM
- EPAS1 (endothelial PAS domain protein 1)
- HIF1A (hypoxia inducible factor 1 subunit alpha)
- NCF1 (neutrophil cytosolic factor 1)
- NCOA1 (nuclear receptor coactivator 1)
- NCOA3 (nuclear receptor coactivator 3)
- RACGAP1 (Rac GTPase activating protein 1): IC50 44.91 uM
- RAD54L (RAD54 like): AC50_uM 23.89 uM
- SLC5A7 (solute carrier family 5 member 7)
- TDP1 (tyrosyl-DNA phosphodiesterase 1): Potency 14.581 uM; Potency 20.5962 uM; Potency 23.715 uM
